Gene list: Onycholysis
Species: Homo sapiens
Database: Enrichr library DisGeNET
Set type: genes associated with a disease
Resource: https://www.disgenet.org

Genes (9):
WNT10A, CDSN, KRT74, JUP, KRT85, FZD6, IFIH1, GJB6, UROD
